Mul1
Mus musculus, miEAA, NPInter mature

microRNAs (5):
- mmu-miR-377-3p
- mmu-miR-323-3p
- mmu-miR-19b-3p
- mmu-miR-152-3p
- mmu-miR-19a-3p
